Organism: Mus musculus
Source: MSigDB 2026.2.Mm, Mammalian Phenotype Ontology

Members (101):
Tgfb1 Ccdc92 Sra1 Pparg Lgals12 Clstn3 Plaat3 Tlr4 Nr2c2 Bmal1 Asap1 Nos3 Hif1an Abhd6 Arrdc3 Abhd15 Zfp467 Wwtr1 Fmo5 Opa3 Gm16364 Cnot6l Sprtn Zfp217 Rbl1
Lnpep Trpv1 Mpzl3 Pgf Npr3 Samd4 Arv1 Hat1 Phf2 Rapgef3 Zfp516 Adipor2 Cnot3 Crtc3 Gpr82 Cers6 Maf1 Dlk1 Sertad2 Pik3r1 Irx3 Mfsd2a Creb3 Ncoa3 Mir378a
Bscl2 Ccdc3 Nr1h4 Mir22 Tchp Spart Traj18 Adcy3 Foxa3 Epg5 Abcg8 Fto Ccny Cidea Cmklr2 Fgf21 Ncor2 Agt Crhr2 Abcg5 Apmap G0s2 Esrra Dusp1 Tlr2
Eprs1 Apol6 Ccl2 Enpp1 Adgra1 Agtr2 Plin1 Pck1 Foxo6 Dok1 Lncenc1 Agpat2 Or12d17 Alkal2 Snrk Plin2 Crebbp Itprid2 Sik3 Trib1 Lyplal1 Bub1b Ncor1 Zbtb22 Fam13a
Ppa1

Gene set: MP_DECREASED_FAT_CELL_SIZE
reduction in the size of fat-storing cells found mostly in the abdominal cavity and subcutaneous tissue of mammals
Exact source: MP:0009269
